Cell type: T helper cell, Salivary gland
Species: Homo sapiens
Database: CellMarker 2.0
Cell Ontology: CL:0000912
Papers: The histopathology of labial salivary glands in primary Sjogren's syndrome: focusing on follicular helper T cells in the inflammatory infiltrates. Mediators of inflammation 2014 (PMID 25177110)
Tissue: Salivary gland
Condition: normal

Marker genes (1):
- CD4 (CD4 molecule): experiment (PMID 25177110)
